Curated Gene Ontology annotations of one organism
Evidence codes: ISS sequence or structural similarity

cytochrome-c oxidase activity (molecular function, GO:0004129)
- COX2 (Cytochrome c oxidase subunit 2): enables, ISS

mitochondrial inner membrane (cellular component, GO:0005743)
- COX2: located in, ISS

Organism: Brettanomyces bruxellensis
